Set: Pain disorder
Species: Homo sapiens
Database: Enrichr library Jensen DISEASES
Set type: genes associated with a disease
Resource: http://diseases.jensenlab.org/

Genes (13):
- ATP12A (ATPase H+/K+ transporting non-gastric alpha2 subunit)
- ATP4A (ATPase H+/K+ transporting subunit alpha)
- CABIN1 (calcineurin binding protein 1)
- KANTR (KANTR integral membrane protein)
- LAPTM4A (lysosomal protein transmembrane 4 alpha)
- NGF (nerve growth factor)
- NME1-NME2 (NME1-NME2 readthrough)
- SCN11A (sodium voltage-gated channel alpha subunit 11)
- SCN9A (sodium voltage-gated channel alpha subunit 9)
- SHPK (sedoheptulokinase)
- TACR1 (tachykinin receptor 1)
- TRPA1 (transient receptor potential cation channel subfamily A member 1)
- TRPV1 (transient receptor potential cation channel subfamily V member 1)
